# negative regulation of vascular smooth muscle cell proliferation

Organism: Homo sapiens
Source: miEAA, miRPathDB GO Biological process mature

microRNAs (31):
- hsa-miR-520d-5p
- hsa-miR-21-5p
- hsa-let-7c-5p
- hsa-miR-3605-5p
- hsa-miR-133a-3p
- hsa-miR-200a-5p
- hsa-miR-182-5p
- hsa-miR-200c-3p
- hsa-miR-519e-3p
- hsa-miR-23a-3p
- hsa-miR-429
- hsa-miR-200a-3p
- hsa-miR-638
- hsa-miR-548m
- hsa-miR-22-3p
- hsa-miR-301a-5p
- hsa-miR-524-5p
- hsa-miR-196a-5p
- hsa-miR-148a-3p
- hsa-miR-153-3p
- hsa-miR-3659
- hsa-miR-515-3p
- hsa-miR-212-3p
- hsa-miR-148b-3p
- hsa-miR-10b-5p
- hsa-miR-6826-5p
- hsa-miR-155-3p
- hsa-miR-503-3p
- hsa-miR-202-3p
- hsa-miR-152-3p
- hsa-miR-203a-5p
